Renal hypoplasia/aplasia
Homo sapiens, Human Phenotype Ontology gene annotations

Absence or underdevelopment of the kidney.

Identifier: HP:0008678
Synonyms: Absent/small kidney; Absent/underdeveloped kidney; Renal agenesis/hypoplasia; Renal aplasia/hypoplasia
Parent terms: is a Abnormal renal morphology
Child terms with annotated genes: Renal hypoplasia (151); Renal agenesis (221)

Genes with this phenotype in their diseases (73):
- APC (APC regulator of Wnt signaling pathway): Cenani-Lenz syndrome (ORPHA:3258, occasional)
- ARX (aristaless related homeobox): Corpus callosum agenesis-abnormal genitalia syndrome (ORPHA:2508, occasional)
- B3GLCT (beta 3-glucosyltransferase): Peters plus syndrome (ORPHA:709, occasional)
- BCOR (BCL6 corepressor): microphthalmia, syndromic 1 (OMIM:309800); Microphthalmia, Lenz type (ORPHA:568, frequent)
- BRCA1 (BRCA1 DNA repair associated): Fanconi anemia (ORPHA:84, occasional)
- BRCA2 (BRCA2 DNA repair associated): Fanconi anemia (ORPHA:84, occasional)
- BRIP1 (BRCA1 interacting DNA helicase 1): Fanconi anemia (ORPHA:84, occasional)
- CD96 (CD96 molecule): C syndrome (ORPHA:1308, occasional)
- CPLANE1 (ciliogenesis and planar polarity effector complex subunit 1): Orofaciodigital syndrome type 6 (ORPHA:2754, occasional)
- DHCR24 (24-dehydrocholesterol reductase): Desmosterolosis (ORPHA:35107, occasional)
- DHCR7 (7-dehydrocholesterol reductase): Smith-Lemli-Opitz syndrome (ORPHA:818, occasional)
- DYNC2LI1 (dynein cytoplasmic 2 light intermediate chain 1): Ellis-Van Creveld syndrome (ORPHA:289, occasional)
- ERCC4 (ERCC excision repair 4, endonuclease catalytic subunit): Fanconi anemia (ORPHA:84, occasional)
- EVC (EvC ciliary complex subunit 1): Ellis-Van Creveld syndrome (ORPHA:289, occasional)
- EVC2 (EvC ciliary complex subunit 2): Ellis-Van Creveld syndrome (ORPHA:289, occasional)
- EYA1 (EYA transcriptional coactivator and phosphatase 1): BOR syndrome (ORPHA:107, frequent)
- FAAP100 (FA core complex associated protein 100): Fanconi anemia (ORPHA:84, occasional)
- FAM149B1 (family with sequence similarity 149 member B1): Orofaciodigital syndrome type 6 (ORPHA:2754, occasional)
- FANCA (FA complementation group A): Fanconi anemia (ORPHA:84, occasional)
- FANCB (FA complementation group B): VACTERL with hydrocephalus (ORPHA:3412, very frequent); Fanconi anemia (ORPHA:84, occasional)
- FANCC (FA complementation group C): Fanconi anemia (ORPHA:84, occasional)
- FANCD2 (FA complementation group D2): Fanconi anemia (ORPHA:84, occasional)
- FANCE (FA complementation group E): Fanconi anemia (ORPHA:84, occasional)
- FANCF (FA complementation group F): Fanconi anemia (ORPHA:84, occasional)
- FANCG (FA complementation group G): Fanconi anemia (ORPHA:84, occasional)
- FANCI (FA complementation group I): Fanconi anemia (ORPHA:84, occasional)
- FANCL (FA complementation group L): Fanconi anemia (ORPHA:84, occasional)
- FANCM (FA complementation group M): Fanconi anemia (ORPHA:84, occasional)
- FRAS1 (Fraser extracellular matrix complex subunit 1): Fraser syndrome (ORPHA:2052, very frequent); Fraser syndrome 1 (OMIM:219000)
- FREM2 (FRAS1 related extracellular matrix 2): Fraser syndrome (ORPHA:2052, very frequent)
- GDF3 (growth differentiation factor 3): Isolated Klippel-Feil syndrome (ORPHA:2345, occasional)
- GDF6 (growth differentiation factor 6): Isolated Klippel-Feil syndrome (ORPHA:2345, occasional)
- GLI1 (GLI family zinc finger 1): Ellis-Van Creveld syndrome (ORPHA:289, occasional)
- GPKOW (G-patch domain and KOW motifs): Lethal intrauterine growth restriction-cortical malformation-congenital contractures syndrome (ORPHA:2570, occasional)
- GRIP1 (glutamate receptor interacting protein 1): Fraser syndrome (ORPHA:2052, very frequent)
- HNF1B (HNF1 homeobox B): 17q12 microdeletion syndrome (ORPHA:261265, occasional)
- KDM6A (lysine demethylase 6A): Kabuki syndrome (ORPHA:2322, occasional)
- KIAA0753 (KIAA0753): Orofaciodigital syndrome type 6 (ORPHA:2754, occasional)
- KIF7 (kinesin family member 7): Orofaciodigital syndrome type 6 (ORPHA:2754, occasional)
- KMT2D (lysine methyltransferase 2D): Kabuki syndrome (ORPHA:2322, occasional)
- LHX1 (LIM homeobox 1): 17q12 microdeletion syndrome (ORPHA:261265, occasional)
- LRP4 (LDL receptor related protein 4): Cenani-Lenz syndrome (ORPHA:3258, occasional)
- MAD2L2 (mitotic arrest deficient 2 like 2): Fanconi anemia (ORPHA:84, occasional)
- MEOX1 (mesenchyme homeobox 1): Isolated Klippel-Feil syndrome (ORPHA:2345, occasional)
- MKKS (MKKS centrosomal shuttling protein): McKusick-Kaufman syndrome (ORPHA:2473, very rare)
- NAA10 (N-alpha-acetyltransferase 10, NatA catalytic subunit): microphthalmia, syndromic 1 (OMIM:309800); Microphthalmia, Lenz type (ORPHA:568, frequent)
- NF1 (neurofibromin 1): Neurofibromatosis type 1 due to NF1 mutation or intragenic deletion (ORPHA:363700, very rare)
- OFD1 (OFD1 centriole and centriolar satellite protein): Orofaciodigital syndrome type 6 (ORPHA:2754, occasional)
- PALB2 (partner and localizer of BRCA2): Fanconi anemia (ORPHA:84, occasional)
- PDE6D (phosphodiesterase 6D): Orofaciodigital syndrome type 6 (ORPHA:2754, occasional)
- PIEZO2 (piezo type mechanosensitive ion channel component 2): Marden-Walker syndrome (ORPHA:2461, occasional)
- PIK3CA (phosphatidylinositol-4,5-bisphosphate 3-kinase catalytic subunit alpha): CLOVES syndrome (ORPHA:140944, occasional)
- PORCN (porcupine O-acyltransferase): Focal dermal hypoplasia (ORPHA:2092, very rare)
- PPP2R3C (protein phosphatase 2 regulatory subunit B''gamma): XY type gonadal dysgenesis-associated anomalies syndrome (ORPHA:1770, frequent)
- PRKACA (protein kinase cAMP-activated catalytic subunit alpha): Ellis-Van Creveld syndrome (ORPHA:289, occasional)
- PRKACB (protein kinase cAMP-activated catalytic subunit beta): Ellis-Van Creveld syndrome (ORPHA:289, occasional)
- RAD51 (RAD51 recombinase): Fanconi anemia (ORPHA:84, occasional)
- RAD51C (RAD51 paralog C): Fanconi anemia (ORPHA:84, occasional)
- RAI1 (retinoic acid induced 1): Smith-Magenis syndrome (ORPHA:819, occasional)
- RFWD3 (ring finger and WD repeat domain 3): Fanconi anemia (ORPHA:84, occasional)
- RIPK4 (receptor interacting serine/threonine kinase 4): Bartsocas-Papas syndrome (ORPHA:1234, occasional)
- SALL4 (spalt like transcription factor 4): Acro-renal-ocular syndrome (ORPHA:959, frequent)
- SF3B4 (splicing factor 3b subunit 4): Acrofacial dysostosis, Rodríguez type (ORPHA:1788, occasional)
- SIX1 (SIX homeobox 1): BOR syndrome (ORPHA:107, frequent)
- SIX5 (SIX homeobox 5): BOR syndrome (ORPHA:107, frequent)
- SLX4 (SLX4 structure-specific endonuclease subunit): Fanconi anemia (ORPHA:84, occasional)
- TCTN3 (tectonic family member 3): Orofaciodigital syndrome type 4 (ORPHA:2753, occasional); Orofaciodigital syndrome type 6 (ORPHA:2754, occasional)
- TMEM216 (transmembrane protein 216): Orofaciodigital syndrome type 6 (ORPHA:2754, occasional)
- TMEM231 (transmembrane protein 231): Orofaciodigital syndrome type 6 (ORPHA:2754, occasional)
- TOPORS (TOP1 binding arginine/serine rich protein, E3 ubiquitin ligase): Orofaciodigital syndrome type 6 (ORPHA:2754, occasional)
- TP63 (tumor protein p63): EEC syndrome (ORPHA:1896, frequent)
- UBE2T (ubiquitin conjugating enzyme E2 T): Fanconi anemia (ORPHA:84, occasional)
- XRCC2 (X-ray repair cross complementing 2): Fanconi anemia (ORPHA:84, occasional)

Further genes annotated to more specific terms (297):
ADA2 ADGRG2 AFF3 ALDH18A1 ALDH3A2 ALKBH8 ANKLE2 ANKRD17 ANOS1 APC2 ARID1B ARL6 ARVCF ASPM ASXL2 ATN1 ATP5F1A ATP5F1D ATP5F1E ATP5MK ATP5PO ATPAF2 ATRX BAZ1B BMP4
BUD23 C2CD3 CACHD1 CCDC141 CCNQ CDC42 CDK5RAP2 CDK6 CDON CENPE CENPF CEP120 CEP135 CEP152 CEP55 CFTR CHD7 CIT CLIP2 COG6 COMT COPB2 COX14 CPAP CRELD1
CRIPTO CTU2 DACT1 DCC DCDC2 DCHS1 DISP1 DLL1 DLL4 DNAJC30 DSTYK DUSP6 DYNC2H1 DYNC2I1 DYNC2I2 DYRK1A EIF4H ELN EMX2 ERCC6 ERCC8 FAT4 FBLN5 FBXO22 FBXW11
FEZF1 FGF10 FGF17 FGF20 FGF8 FGFR1 FGFR2 FGFR3 FKBP6 FLRT3 FLVCR1 FOXH1 FREM1 FUZ GAS1 GATA1 GATA3 GEMIN4 GFRA1 GLI2 GLI3 GNB2 GP1BB GREB1L GTF2I
GTF2IRD1 GTF2IRD2 H4C3 H4C5 H4C9 HAAO HEATR3 HESX1 HIRA HMGA2 HOXD13 HRAS HS2ST1 HS6ST1 HSPA9 IDH1 IFT27 IFT80 IL17RD INSL3 INTU ITGA8 ITPR1 JAG1 JMJD1C
KCNJ2 KCNJ5 KCTD1 KDM2B KDM6B KIF14 KNL1 KNSTRN KYNU LEMD3 LIMK1 LMBRD1 MAX MBTPS2 MCM5 MCM7 MCPH1 MDM2 MED16 METTL27 METTL5 MFSD2A MKS1 MLXIPL MT-ATP6
MT-ATP8 MUC1 MYOD1 NADSYN1 NCAPD3 NCAPG2 NCF1 NDNF NEK8 NFIA NIPBL NODAL NOTCH2 NPHP3 NR6A1 NRIP1 NSD1 NSD2 NSDHL NUP37 PAX2 PBX1 PDCD6IP PHC1 PHGDH
PIK3C2A PIK3CD PLXNA1 POR PPFIBP1 PPP1R15B PPP2R1A PQBP1 PRIM1 PRKAR1A PRMT7 PROK2 PROKR2 PSKH1 PTCH1 PTPN11 PUF60 PYCR2 RAD21 RAP1B RCC1 REN RERE RET RFC2
RMND1 RNU4ATAC ROBO1 ROBO2 RPL11 RPL15 RPL18 RPL26 RPL27 RPL31 RPL35 RPL35A RPL5 RPL8 RPL9 RPS10 RPS15A RPS17 RPS19 RPS20 RPS24 RPS26 RPS27 RPS28 RPS29
RPS7 RREB1 RTTN SALL1 SARS1 SASS6 SCAF4 SDCCAG8 SEC24C SEC61A1 SEMA3A SF3B2 SH2B1 SHH SIX3 SKIC2 SKIC3 SLC30A9 SON SOX10 SPRY4 SRCAP SRRM2 STIL STRA6
STS STX1A SUFU TACR3 TAF13 TBC1D24 TBC1D32 TBL2 TBX1 TBX18 TBX3 TBXT TFAP2A TGIF1 THOC6 TMCO1 TMEM270 TMEM67 TNXB TRAPPC10 TRAPPC14 TRPV6 TRRAP TSR2 TXNL4A
UFD1 UMOD VANGL1 VPS37D WARS1 WBP11 WDR11 WDR19 WDR35 WDR62 WDR83OS WLS WNT3 WNT4 WNT7B WNT9B XRCC4 ZIC2 ZIC3 ZMYM2 ZNF699 ZPR1
